Relations of Homo sapiens PDLIM3 in MSigDB transcription factor motif sets, through Pathway Commons

PDLIM3 has its expression controlled by ATF2; ATF3; CREB1; E4F1; FOXF2; FOXJ1; FOXO4; JUN; MAZ; RUNX1; SRF; TCF3; TEF.